# NH-12

Organism: Homo sapiens
Source: Harmonizome dataset GDSC Cell Line Gene Expression Profiles
Set type: cell line
Association: gene-cell line associations by differential expression of gene across cell lines
Measurement: gene expression by microarray

A immortal somatic nervous system-derived cell line cell that has the characteristics: Human cell line derived from neuroblastoma. TKG0448(Deposited from Tohoku Univ.). (Cell Line Ontology, CLO_0050267)

High expression (219):
ZNHIT3, OPRM1, FGF14, GFRA3, GALR1, CRYGD, DDC, COX7A2L, MYCN, ZNF248, MEG3, ASTN2, NPY2R, ACP1, PUM2, RGS5, GDAP1L1, GPR22, AASDHPPT, RPH3A, SPOCK3, CAMK4, MYCNOS, BMPR1B, RHBG,
DOLPP1, DPH5, ZKSCAN7, HAND2-AS1, ADGRB3, MLH1, CLASP2, NME1, RIMBP2, RPS7, VN1R1, DLGAP2, RACK1, CAMSAP1, TAF1D, PTPRR, CHGA, LRBA, AARSD1, ICA1, NHEJ1, TH, CCNB1IP1, BCLAF1, GAL,
SLC6A2, LMO1, CHRNA3, AGTPBP1, HS3ST2, DUSP26, PRR3, RBMS3, DNAJC7, SLC2A3P1, PLCB4, MAPK8, DBH, GCH1, NSG2, CEP57, CDC7, RPL6, FEV, CHGB, ZNF302, BRWD1, ST6GALNAC5, EPM2AIP1, SLIT3,
MYT1L, HAND1, ZNF536, ZC3H14, RPL24, UNC5C, ZNF510, MGC12488, MRFAP1L1, PCDHA9, LRP2BP, PRSS12, SNAP91, BRIP1, HAND2, CCT4, SNRPN, GPHN, HSP90AB1, RIT2, RPS25, EVX1, SCRN3, SCHIP1, FRG1,
MAB21L1, SNAP25, SYNPO2, ZNF33B, SNX17, LRRTM2, PFDN5, CEBPZ, RBMX, SLC25A6, FAN1, DHPS, LCMT2, ZNF79, ELN, HNRNPH3, ATP2B2, TSC1, ELAVL4, SNRPD2, ZFP37, RPL38, THUMPD2, PPEF1, ASIC4,
STMN2, RPS3, KCNQ2, PREPL, CEP68, TOMM20, HNRNPDL, DPP6, ZNF253, RPL23, RPP14, PHOX2A, ZNF227, RPL18, ALK, CLSTN2, RPL10A, TENM4, GNA14, DLK1, TOMM22, FLRT1, PENK, CCT3, ZNF195,
RPL7A, RPS28, BTF3, DDX1, ZNF112, NNAT, TAF1B, NBEA, ISL1, ACTR8, DOK4, RANBP17, EYA1, HOXD3, DRD2, SORBS2, ORC3, WDR74, INA, TSN, DIS3, PDE10A, SLC18A1, SUPT4H1, MRPL48,
CACNA2D1, PRKCE, PHOX2B, STMN4, TXNL1, HADHA, DGKI, ZNF14, MED17, TMOD1, GNG3, SULT4A1, ZEB1, TLX2, CSTF2T, PARP6, WDFY3, NCAM1, ANK2, EPB41L5, CALM2, NEFM, RPL3, BICD1, PPID,
THADA, KPNA5, RPS14, GATA2, ZNF268, SV2C, TSPYL4, PRPH, ZKSCAN8, ROR2, RBFOX1, ATP2B3, HSPD1, CUL5, MAB21L2, EML4, VAV2, DDX50, NMNAT2

Low expression (252):
AGPAT3, NOTCH2, HDAC1, LDB3, SPSB1, B4GALT1, PLD2, ELAVL1, PTP4A2, LRTOMT, RALGPS2, MT1H, NCDN, HMGCL, PNPLA2, HCG4, SLC9A1, FUCA1, ASMTL, CAPN1, YBX3, PCDHGA1, PPP1R13L, ACADVL, PRR13,
TIPARP, UNC93B1, COG7, BIK, CASP6, ALPK1, TRPC4, CAP1, MT1X, RGS19, MMP3, CHMP2B, GPN2, PTHLH, ELF4, GALNS, IL10RB, ISG15, EXPH5, SH3BGRL3, MYH9, RHOC, HLA-C, PITX2, UNC119,
BLVRB, MAP4K2, MOGS, HSDL2, CELSR1, PPM1H, PLIN3, STYK1, CPT2, TNNT1, CLCA2, FLII, ARF6, ESRRA, AGPAT2, VASP, CLMN, EPB41L2, PIEZO1, PINK1, TUBAL3, KIAA0319L, HPS1, SDF4, BFSP1,
ZNF467, PEX14, RRAGC, GPR31, FLT1, TSGA10, ZFP36L1, PSMB2, ENPP1, SAA3P, FURIN, NQO2, YIPF2, NPC2, IFIH1, KPNA6, ABCB8, PLPP2, ATP5IF1, BCL6, MAPKAPK2, IFITM1, MINK1, RAB29, IRF3,
IRF2BP1, HIF3A, PIGV, GIP, TMBIM1, NRTN, TCFL5, RRBP1, SUPT6H, EFNA4, KRT34, OPN3, TRAPPC3, IFT20, SPICE1, SMOX, PBXIP1, RYR1, ELL2, GABRP, PLEKHF2, RPS6KA1, LRP10, TAGLN2, SLC37A1,
PLAAT2, HLA-E, CEBPA, TUBA4B, NEK7, COTL1, PROP1, TGFB1, SCP2, THSD4, LRPAP1, CNNM4, TRPC6, LHX6, DHRS3, HMGN5, RXFP3, CPT1A, NFS1, HLA-F, ADRM1, EMC1, AMFR, LY6G6C, CEBPE,
RNPEP, IL1R1, RNF19B, EPOR, FGF7, CLIC1, TTC22, CIB1, TRADD, VRK3, TLE3, EGLN1, ICAM5, UBE2A, MT1E, NKX2-1, DUSP22, MAP3K8, MUC16, ZNF215, GMPPA, IQGAP1, GSPT1, SLC12A4, COQ10B,
HLA-A, DCPS, ACTN4, LDLRAP1, ZFP36, PFN1, NPAS1, FMO5, PIK3CG, COBLL1, SELPLG, NHERF1, PLAAT4, EFHD2, SRPK3, DHX58, LRRC1, ARHGEF6, SREBF1, LAIR2, ITPR3, AMBN, STX3, TAX1BP1, APOL6,
CAPN9, TNFRSF12A, ANXA11, MLH3, MIP, CTSA, OSBPL10, HOXD10, NMUR1, ASTN1, TNFAIP3, WRAP73, MORC2, CASP8, SRPRA, CD58, CAV3, MTNR1A, SRSF4, TRIM38, SKAP2, RAI14, NECTIN2, RFX2, TYRO3,
ELF1, KCNS3, LPP, LAT, LCT, STXBP2, APH1B, PIK3C2B, LGSN, KCMF1, TPD52L1, FGD2, ERAL1, ITGAE, WSB1, SLCO4A1, UBIAD1, MYC, DSP, PCDH12, STX12, CD5L, FLOT2, WHRN, RHBDF1,
SUZ12, DOCK3
